Relations of Homo sapiens TMEM258 in curated interaction databases, through Pathway Commons

TMEM258 interacts with ARL6IP1 (IntAct/BioGRID) [PMID 32296183]; CANX (BioGRID) [PMID 26472760]; CCDC167 (BioGRID) [PMID 26472760]; CCDC47 (BioGRID) [PMID 35271311]; CCNF (BioGRID) [PMID 33729478]; DAD1 (IntAct/BioGRID) [PMID 26472760, 31831667]; DDOST (IntAct/BioGRID) [PMID 26472760, 31831667]; ESR2 (BioGRID) [PMID 29509190]; FAM241A (BioGRID) [PMID 26472760, 35271311]; FKBP8 (BioGRID) [PMID 26472760]; FUT8 (BioGRID) [PMID 26472760]; HACD3 (BioGRID) [PMID 26472760]; HNF4A (BIND) [PMID 14988562]; HS2ST1 (BioGRID) [PMID 26472760]; IER3IP1 (IntAct/BioGRID) [PMID 32296183]; MAGT1 (IntAct/BioGRID) [PMID 26472760, 31831667]; MAPT (IntAct) [PMID 35063084]; MFSD6 (IntAct/BioGRID) [PMID 32296183]; MLEC (IntAct/BioGRID) [PMID 26472760, 31831667]; NUP35 (BioGRID) [PMID 33961781]; OST4 (IntAct) [PMID 31831667]; OSTC (IntAct) [PMID 31831667]; PCDHAC2 (IntAct/BioGRID) [PMID 28514442, 33961781]; PSME1 (BioGRID) [PMID 33961781]; PSME2 (BioGRID) [PMID 33961781].
TMEM258 interacts with RPN1 (IntAct/BioGRID) [PMID 26472760, 31831667]; RPN2 (IntAct/BioGRID) [PMID 26472760, 28514442, 31831667, 33961781]; SCCPDH (BioGRID) [PMID 26472760]; SLC17A5 (BioGRID) [PMID 33961781]; STT3A (IntAct/BioGRID) [PMID 26472760, 31831667]; STT3B (IntAct/BioGRID) [PMID 26472760, 31831667]; STX12 (BioGRID) [PMID 26472760]; SUN1 (IntAct) [PMID 28716842]; SYNE1 (IntAct) [PMID 28716842]; SYNE2 (IntAct) [PMID 28716842]; TGOLN2 (BioGRID) [PMID 35696571]; TIA1 (BioGRID) [PMID 35271311]; TMEM214 (BioGRID) [PMID 33961781]; TMEM223 (BioGRID) [PMID 33961781]; TP53 (BioGRID) [PMID 32807901]; UBQLN1 (IntAct/BioGRID) [PMID 32296183]; UGT8 (BioGRID) [PMID 33961781].
TMEM258 is in a complex with DAD1 (IntAct) [PMID 14681455, 27085638, 31831667]; DDOST (IntAct) [PMID 14681455, 27085638, 31831667]; MAGT1 (IntAct) [PMID 14681455, 27085638, 31831667]; MLEC (IntAct) [PMID 14681455, 27085638, 31831667]; OST4 (IntAct) [PMID 14681455, 27085638, 31831667]; OSTC (IntAct) [PMID 14681455, 27085638, 31831667]; RPN1 (IntAct) [PMID 14681455, 27085638, 31831667]; RPN2 (IntAct) [PMID 14681455, 27085638, 31831667]; STT3A (IntAct) [PMID 14681455, 27085638, 31831667]; STT3B (IntAct) [PMID 14681455, 27085638, 31831667].